dibutyl phthalate
Homo sapiens, DSigDB

Evidence: PubChem bioassay activity

Targets (4):
- ESR1 (estrogen receptor 1): Potency 76.9588 uM
- CFTR (CF transmembrane conductance regulator)
- TLR9 (toll like receptor 9)
- GOPC (golgi associated PDZ and coiled-coil motif containing)
